utilization of carbon source: decreased (potassium acetate)
Saccharomyces cerevisiae S288C, Saccharomyces Genome Database phenotype annotations

Parent terms: is a utilization of carbon source: decreased

Genes whose perturbation gives this phenotype (1):
- GCN5 (histone acetyltransferase GCN5): null, classical genetics, SC + 2% acetate PMID:32832935
